Gene set: KNS42
Species: Homo sapiens
Database: Harmonizome dataset CCLE Cell Line Gene Expression Profiles
Set type: cell line
Association: gene-cell line associations by differential expression of gene across cell lines
Measurement: gene expression by microarray

High expression (371):
ESRG, LHCGR, AQP4-AS1, CNR1, ARHGAP44, PZP, ADAMTS15, CRB2, TLR4, AQP4, INTS4P1, PPP1CB, NACC2, PIPOX, SYNDIG1, JAM3, TCTN2, RNF175, CTNNA2, CDK20, TMEM231, DMRT3, A2M, SOX21, UQCR10,
PCDH20, FAM181A, GPM6B, ZNF436, RFX4, GFAP, SPDYA, DOK5, TOGARAM2, INAFM1, MAN1C1, CHN1, PRSS35, RTCB, PGRMC1, CHST10, ICE2, RGMA, HECW1, CCL2, NR2E1, SFRP4, SOX2, C6orf118, PTPN9,
STON1, EPCIP, LAYN, MIR497HG, PSRC1, MAGI2, RND2, FAM135A, GRIA1, SLC16A1, ZFAND5, NIM1K, JAM2, BCL9, AMBN, STK36, FAM124A, SALL1, PRDX6, MALT1, DUSP18, FNDC4, SLC35F1, EFTUD2, XPR1,
CAPN5, HEATR5A, HYDIN, SEC14L2, MAPRE3, GAP43, NKAIN3, SCN1A, ANKRD45, PI15, LOC730098, CSTPP1, MAOB, PIH1D2, SLC38A12, WDR49, ERICH3, LIN7A, KLHL20, ACHE, SUPT7L, EMC6, MAPK8IP1, ACSS3, IFT22,
GPN1, RBM7, QKI, PLCE1, NPY2R, DIRAS2, SPARCL1, GDPD2, GSX2, FSIP1, TERB1, RHBDD2, POU3F3, ZNF90, TMTC2, CCDC181, ELMOD1, TSPAN11, POU3F2, CLIC5, GAS2L1, ARX, MBD3, RDX, CFAP36,
MORN2, UBE2L3, TKT, KCTD21, MIR9-2HG, ROM1, RFTN2, LOC100506725, EFHC1, PLEKHG1, CNPY1, SFRP2, NTRK2, SPAG16, TAB2, DPYSL3, DIRAS3, HOATZ, EN1, DHX40, ENPP5, LRRN1, FEZ1, SP8, CYP39A1,
SOCS3, ZNF655, LRP1B, LOC285095, ALDH3A2, SLC47A2, MRTFB, NXT2, SRGAP3, CDH6, SAP30BP, TRIM47, ZBBX, LINC00488, MTSS2, ZIC1, SEZ6, MSTN, TMCC1, ENAH, SLC47A1, PCSK1N, BRD3OS, LAMTOR2, ZMAT5,
TSTD2, GALNT17, RARB, SLC5A3, PTCH1, SERPINB6, CFAP300, DSC1, ARMC3, ADGRV1, ASAP3, AASS, HIP1, PTCHD1, FGFBP2, GPC4, PEX12, ABHD8, RASD1, CD101, RMST, TUBB2A, SERTAD4-AS1, SFXN5, CFAP206,
CACNG4, NPAS3, GPR75, TRMT61B, FAM228A, CDO1, LOC100507201, SOBP, ZFHX4, MSANTD4, LRP4, GLIS3-AS1, ARL3, MYH10, ENPP4, CASTOR3P, POPDC1, ACP6, ARPP19, KCNJ6, PDGFRA, BAALC, RAB36, LOC728392, ZNF385B,
NGRN, SYT11, CNIH3, TSHZ2, SEPTIN2, DRG1, RANBP3L, TMEM255A, RCAN2, SEMA5B, CYP2C8, FNDC1, SLC44A5, SORBS1, FAM32A, FIRRM, CACNA2D3, DNALI1, EPDR1, DCHS2, BCL3, MMRN1, MSI1, CLU, IPPK,
ACOX1, ELAC2, PNMA2, PHKG1, PEX26, SNX3, TRIM36, ALPK2, CPA6, MAPK1, SEL1L3, KLHL29, KIRREL3, FKTN, AKIRIN2, SEMA3A, TERB2, BICD1, TECPR1, FABP7, KIAA1614, IFT57, NAP1L3, CAHM, KCNIP4,
RPE65, MTTP, PACRG, MAP1A, NPY5R, DPCD, MLLT1, SERPINI2, ATP1B2, METRN, CFAP184, ECHDC1, ST6GALNAC5, APBA2, GNAZ, DIRC3, STX10, TYRO3, GABRQ, RFPL3, ANKFY1, LRIG1, CHN2, ID3, DNAH7,
GCM2, CNP, TMC2, CYP46A1, MYCN, LMAN2L, CEP162, TAF6, TCERG1L, KIFAP3, DLG5, LONRF2, KRABD4, BACE1, NCOA1, GLIS3, FAM171B, CCNB3, SLC35E4, FYN, RPRM, GPRC5B, ZSWIM2, CATSPERE, SPACA9,
CRYAB, GET3, NIF3L1, AK3, NKX6-1, RUNX2, DCLK2, DNAAF4, TUBA1A, DOK7, GRPR, FZD3, PTGFRN, EIF4ENIF1, FANCC, PARP14, EGF, DLX6, CNPY4, PI4KB, B9D2, ITGB1BP1, SORT1, SNUPN, TRAPPC12,
SMU1, PDE4DIP, PPFIA2, SLC25A18, ANKS1B, USP35, COL11A1, DIXDC1, L3HYPDH, TPRG1, SLC10A4, EFNB2, CFAP210, ITIH5, SLAIN1, ZNF674, VPS26B, GRIK2, NFE2L2, SPMIP2, NPY1R

Low expression (275):
INTS11, UBE2J2, HDAC10, DVL1, GRAMD4, RBFOX3, POLR2B, OSBPL9, SRP72, ZPLD1, NOA1, SCNN1B, ZSCAN29, PUSL1, TOR2A, CES4A, MYOT, ADCK1, MICU1, IP6K3, KCTD10, AURKAIP1, CES1P1, ZDHHC13, SRGAP3-AS2,
SPTLC2, FIGNL1, HOXC5, MAPKAPK3, TMEM53, PANK4, PRMT9, SLAIN2, LINC00515, HDHD3, UPK3A, IQSEC1, CCNK, LOC171391, EIF3H, FLJ40288, CCNL2, NOC2L, ATAD3A, MRPL36, DDB2, IQCF6, EXOC1, SLC18A1, WWP1,
DHCR24, NXNL2, NIPAL4, FBXO27, ACSL1, HMGA1, GPCPD1, HMGXB3, SMCO4, KCP, DKK2, JRK, HAUS4, RNF31, RHBDD1, ZFAS1, LRRC47, WRAP73, CDR1, CEP104, KEL, ERICH1, LOC148413, KRT32, IGLV5-45,
DIAPH1, C1orf174, ADCK5, PCDH1, RHBDF2, OSGEP, CYP4Z1, B3GALT6, TH, SLC16A11, ANKRD40CL, FXYD1, SLC29A1, EIF3E, ZBTB25, WSCD1, SMCO3, NCOA3, KRT23, LOC100630918, CPSF1, FOXH1, RMDN1, DIP2A, TMEM260,
RER1, TRAV13-1, TUBA4B, CCN5, MRPL52, NEMP2, ST6GAL2, PI4K2B, NSMCE2, HARS2, PABPC3, GNB1, KRTAP4-5, CLC, PNMA8B, TBC1D22A, ALOX15, SLC2A4, CEP250, PIWIL4, FAM167A-AS1, FAAP20, ATAD3B, SLC22A6, CETN1,
ZNF7, SIGIRR, ZFAND1, PANK3, IGSF11, ETS2, SCARNA2, SLC7A2, BCL7A, SCAF4, ENOSF1, LCT, TCHP, TCAM1P, LOC388692, PCK2, SDF4, LOC400099, ARSL, RPL10L, LOC155060, FBXL8, C2CD4C, EIF3L, DDX28,
SLC29A3, JCHAIN, TNFAIP8, DNMT3B, TOMM70, TLE6, CHRNG, LENEP, THEM6, CYP2R1, UGT2B15, IL10RA, PSMG1, ANXA6, SCFD1, WDR36, KLHL17, TREX2, ENTREP1, PRR5, AASDH, SHISAL2A, ICMT-DT, LILRB1, SPATA9,
CD34, JMJD1C, IL2RB, EIF6, CDK9, EPB41L4A-AS1, PRMT2IP, SRD5A2, G6PC2, PRDM2, SPTY2D1, GNGT2, PDE6H, TRIML2, PIGP, NUDCD1, VSIG10L, ESPNL, GTSE1-DT, CSHL1, RPN1, PGAP2, BARX2, FBXO34, NUBPL,
ELFN2, MROH1, SYT9, DIO3OS, ATP13A3, ABHD14B, CENPBD1P, P2RX4, POU2F2, CSRP1, ANKRD37, F10, KLF1, LOC100506446, VEGFA, RIOX1, MTHFD2, INTS1, MEPE, RAB11FIP1, RNF139, SIX6, TSKU, AADAC, ZNF276,
SLURP1, SPACA4, CNIH1, ERO1A, NRDC, LINC00862, INKA1, LPAR3, PLAC9, GATA5, FAM99B, SPINK7, SUMO3, DOC2A, KIF19, SSH1, TEAD2, N4BP2L2-IT2, PGK2, DUS2, GNPNAT1, RNF135, DERL1, MIS18BP1, SMTN,
DORIP1, EEPD1, SSU72, SGPL1, BAZ2A, FAM186B, XYLB, PRXL2A, BRWD1, CYC1, HIPK4, OR5AK4P, TMEM176A, TRIB3, RNF149, TRPM1, DLL3, PRRC1, GPSM1, SOX1, AMPD3, CBR1, PITX3, CSF3, LRRC14
